Organism: Pseudomonas putida KT2440
Source: iModulonDB, dataset precise321
Method: independent component analysis of an RNA expression compendium
Expression variance explained: 1.01%

Member genes:
- PP_0085: conserved protein of unknown function [Function unknown]
- PP_0092: putative lipoprotein
- PP_0216: putative sensory box/GGDEF family protein [Signal transduction mechanisms]
- PP_0255: conserved exported protein of unknown function
- PP_0330: hypothetical protein [Function unknown]
- PP_0333: conserved exported protein of unknown function [Post-translational modification, protein turnover, and chaperones]
- ycfJ (PP_0837): putative regulator of flagellation [Cell motility]
- PP_0886: conserved exported protein of unknown function [Function unknown]
- PP_1101: conserved protein of unknown function
- rpoE (PP_1427): RNA polymerase sigma E factor [Transcription]
- mucA (PP_1428): Sigma factor AlgU negative regulatory protein [Signal transduction mechanisms]
- mucB (PP_1429): Sigma factor AlgU regulatory protein MucB [Signal transduction mechanisms]
- PP_1473: conserved protein of unknown function [Function unknown]
- PP_1691: conserved protein of unknown function
- PP_1829: Hydrolase, alpha/beta fold family [Function unknown]
- PP_1839: conserved protein of unknown function
- yegS (PP_2125): lipid kinase [Nucleotide transport and metabolism]
- PP_2172: conserved exported protein of unknown function
- PP_2256: Transcriptional regulator, Cro/CI family [Transcription]
- PP_5520: conserved protein of unknown function
- PP_2544: conserved exported protein of unknown function
- PP_2581: conserved protein of unknown function
- PP_5542: protein of unknown function
- PP_3016: putative Lipopolysaccharide core biosynthesis protein [Function unknown]
- PP_5562: conserved protein of unknown function
- PP_5567: protein of unknown function [Function unknown]
- PP_3158: conserved exported protein of unknown function
- PP_5596: conserved protein of unknown function
- htrG (PP_3631): putative signal transduction protein [Signal transduction mechanisms]
- PP_3743: conserved exported protein of unknown function [Function unknown]
- PP_3824: conserved exported protein of unknown function
- PP_3929: conserved protein of unknown function
- PP_3930: conserved exported protein of unknown function
- PP_4061: conserved protein of unknown function
- PP_4096: conserved exported protein of unknown function [Post-translational modification, protein turnover, and chaperones]
- PP_4139: conserved protein of unknown function
- PP_4176: putative 5-oxo-L-prolinase [Function unknown]
- PP_5661: putative lipoprotein
- PP_4614: conserved protein of unknown function [Function unknown]
- PP_5702: conserved protein of unknown function
- PP_4738: conserved exported protein of unknown function
- PP_4855: Osmotically-inducible lipoprotein OsmE [Translation, ribosomal structure and biogenesis]
- PP_4856: Ferritin, Dps family protein [Inorganic ion transport and metabolism]
- PP_5037: lipocalin family lipoprotein [Cell wall/membrane/envelope biogenesis]
- PP_5038: conserved lipoprotein of unknown function [Cell wall/membrane/envelope biogenesis]
- PP_5191: conserved exported protein of unknown function [Function unknown]

iModulon: Osmotic stress-1 iModulon
Function: Osmotic stress, lipoprotein, membrane
Category: Stress
